Organism: Danio rerio
Source: Alliance of Genome Resources disease annotations
Evidence codes: IEA electronic annotation

Associated genes (1):
- hoxd13a (homeobox D13a): implicated via orthology, IEA based on HOXD13 (Hsa)

Disease: brachydactyly type A4
A brachydactyly characterized by autosomal dominant inheritance of hypoplastic middle phalanges, brachymesophalangy affecting mainly the 2nd and 5th digits and congenital talipes calcaneovalgus.
Identifier: DOID:0110967
Synonyms: BDA4; brachymesophalangy 2 and 5; brachymesophalangy II and V; temtamy type brachydactyly
Parent terms: is a brachydactyly
